Set: regulation of metal ion transport
Species: Homo sapiens
Database: Harmonizome dataset GO Biological Process Annotations 2025
Description: Any process that modulates the frequency, rate, or extent of metal ion transport. Metal ion transport is the directed movement of metal ions, any metal ion with an electric charge, into, out of or within a cell, or between cells, by means of some agent such as a transporter or pore. (Gene Ontology, GO_0010959)
Link: http://amigo.geneontology.org/amigo/term/GO:0010959
Set type: biological process
Association: gene-biological process associations from curated gene annotations
Measurement: association by literature curation

Genes (40):
- GRIN3B (glutamate ionotropic receptor NMDA type subunit 3B)
- KCNA5 (potassium voltage-gated channel subfamily A member 5)
- PER1 (period circadian regulator 1)
- IL16 (interleukin 16)
- CACNA2D1 (calcium voltage-gated channel auxiliary subunit alpha2delta 1)
- ANK2 (ankyrin 2)
- CD4 (CD4 molecule)
- TF (transferrin)
- SLN (sarcolipin)
- NANOS1 (nanos C2HC-type zinc finger 1)
- PLN (phospholamban)
- STIM1 (stromal interaction molecule 1)
- ANK3 (ankyrin 3)
- DRD3 (dopamine receptor D3)
- KCNG3 (potassium voltage-gated channel modifier subfamily G member 3)
- ATP1A4 (ATPase Na+/K+ transporting subunit alpha 4)
- KCNG4 (potassium voltage-gated channel modifier subfamily G member 4)
- NKAIN3 (sodium/potassium transporting ATPase interacting 3)
- CAMK2B (calcium/calmodulin dependent protein kinase II beta)
- SRI (sorcin)
- NKAIN1 (sodium/potassium transporting ATPase interacting 1)
- P2RX4 (purinergic receptor P2X 4)
- KCNE1 (potassium voltage-gated channel subfamily E regulatory subunit 1)
- BCL2 (BCL2 apoptosis regulator)
- YWHAH (tyrosine 3-monooxygenase/tryptophan 5-monooxygenase activation protein eta)
- P2RX7 (purinergic receptor P2X 7)
- CAMK2G (calcium/calmodulin dependent protein kinase II gamma)
- ORAI1 (ORAI calcium release-activated calcium modulator 1)
- WNK1 (WNK lysine deficient protein kinase 1)
- NKAIN4 (sodium/potassium transporting ATPase interacting 4)
- SLC30A6 (solute carrier family 30 member 6)
- DRD2 (dopamine receptor D2)
- CASR (calcium sensing receptor)
- HFE (homeostatic iron regulator)
- EPB41 (erythrocyte membrane protein band 4.1)
- NKAIN2 (sodium/potassium transporting ATPase interacting 2)
- B2M (beta-2-microglobulin)
- TMX1 (thioredoxin related transmembrane protein 1)
- LOC102724428 (salt inducible kinase 1B (putative))
- SPTBN4 (spectrin beta, non-erythrocytic 4)
